Organism: Homo sapiens
Source: DSigDB
Evidence: kinase inhibitor profiling, MRC panel

Targets (2):
- PRKCA (protein kinase C alpha): 10.0% of control activity at 10.00uM
- GSK3B (glycogen synthase kinase 3 beta): 1.0% of control activity at 1.00uM; 1.0% of control activity at 10.00uM

Compound: CHIR 99021 (CT 99021)
